Organism: Homo sapiens
Source: ChEA3, GTEx co-expression library
Content: the 300 genes whose expression follows the factor's most closely across GTEx samples

Co-expressed genes (299):
CD5L, C1QA, C1QB, C1QC, VCAM1, HMOX1, CALHM6, ACKR5, MS4A7, CSF1R, TLX1, ITGAD, CD163L1, CABP4, FGD2, TLX1NB, LINC01470, EXOC3L1, LINC02138, CCM2L, STAB2, MPEG1, P2RY6, CD72, CCL24,
GDPD2, OR5AK2, LINC02260, CXCL13, NOS3, LILRB1, SIGLEC12, NOX5, CD4, STAB1, LILRB5, FHOD1, TMEM26, NIBAN3, LINC02461, DNASE1L3, TRAPPC3L, LIPA, GDPD5, CETP, FCGR3A, CD79B, TMC8, HYAL2, MZB1,
ABCA9-AS1, CNR2, CD180, PLCB2, FCRL2, P2RX5, MANCR, ADA2, CD19, IL10RA, ARHGAP4, AIF1, HLA-DOB, CXCL6, BANK1, FES, LRTM1, IRF8, CR2, GRK2, LINC01781, SLC9A5, UCP2, MTHFD2P1, PDLIM2,
CD1C, PARP15, ARHGEF1, FCRL1, LINC00582, GSDMD, RENBP, DENND4B, PLEKHO2, UNC93B1, FLI1, LTB, PARVG, SCN11A, FCRL3, LINC00926, NPY1R, LINC01537, TMC6, CD8A, HLA-F, DOCK8, ATG16L2, NAPSB, ADGRE4P,
PSTPIP2, CD22, FCRL5, PIM2, IGLL5, NTN4, ABI3, PSMB8-AS1, PITPNM3, CPVL, LILRA4, IL18BP, NLRC3, NR5A1, CRIPTO, NLRC5, SNX8, BTN3A2, MS4A6A, TXNDC5, PDE2A, FCMR, CARD8, BTN3A1, SEMA3D,
EMID1, KAZALD1, CD84, MAFB, GIMAP1, PRAMENP, PTPRCAP, PLA2G2D, SP140L, TPP1, CMKLR1, INPP5D, MAN2B1, BTN3A3, SIPA1, PLA2G7, KAZN, OR2AJ1, SPATA13, LINC01684, PKD2L1, OR9G4, MCOLN1, CERKL, RASGRP2,
AP2A2, LINC02422, CD68, GIMAP7, HYAL1, CD79A, TAPBP, CCR6, PRR5L, CEPT1, ZKSCAN4, FAM9C, TMEM156, MS4A1, CYBA, PTGER1, PTPN6, CD74, TTC24, CD1D, CD27, PTPN18, MFNG, RNF44, HLA-DPB1,
MYO9B, P3H2, RNF213, GIMAP6, GSAP, IKZF1, SIGLEC10, GPR142, CASP10, ARHGEF18, TRIM14, DLL1, SAILR, LILRB2, CSK, RGL2, NDST2, USF1, CARD9, CD52, HCP5, RAG1, HLA-DMB, TOR3A, CORO7,
CD37, BLK, NECAP2, MARCHF1, RASAL3, IRF9, INSR, ATP2A3, HCLS1, RNASET2, CD38, TAS1R3, LGMN, CXCL1, CARD11, ITGAL, SCARF1, GAB3, SCIMP, NKX2-3, MAP4K1, PEAK1, TYK2, FCGRT, POU2F2,
JAK3, ALDH16A1, TIFAB, PRR5, HOMER3, GVINP1, TRIM22, PCDH12, LY86, CDCP2, AKNA, SP140, PIK3CD, LGALS9, ADAP2, ATP13A1, VPREB3, IL24, RHOH, ANKDD1A, DLEU7-AS1, DENND1C, VAV3-AS1, FAM43A, SASH3,
CPLX3, CXCR5, SEL1L3, PDE6G, LINC00494, CIITA, DENND2D, IL34, ARHGAP30, ARAP1, C8orf58, AIF1L, SH3BP2, EPHA8, SLAMF6, GRAP, SH2B3, TNFRSF14, UBA7, UNC13D, ENGASE, TRAF3IP3, CYBC1, APOBEC3D, GIMAP8,
HLA-DPA1, SHANK3, IKBKB, ADPGK, LINC01215, RABEP2, CD33, THEMIS2, GRN, PARP10, LIMD2, SAMD9L, NOL9, CD163, TNFRSF13C, CR1, DOCK2, ARHGAP25, TBC1D10C, GIMAP5, ARPC1B, KLHL14, LINC00996, CORO1A

Transcription factor: SPIC (Spi-C transcription factor)
